Organism: Homo sapiens
Source: DoRothEA, low-confidence levels D and E
Confidence scale: A (highest, curated) to E (lowest, predicted from motifs or co-expression)

Confidence E, negative mode of regulation (2):
TERT, MMP2

Confidence E, positive mode of regulation (1018):
RGL2, GGA1, LRTOMT, CFAP70, ZNF524, PRICKLE4, HMBOX1, SPIDR, BLMH, SLC27A1, ACADVL, DNASE1L2, GLIS3, MOV10, UNC5D, AAAS, IGSF5, ZNF439, ZNF837, CCDC142, TAF1C, OSBPL7, CAMLG, ANAPC4, TBC1D14,
PABPN1, TSEN54, SLC35H1, ZBTB17, TRMT1, MYO15A, FCAMR, ZNF785, MOK, ZCWPW1, HMGB3, NR1H3, DERA, COQ8B, TFEB, DCBLD2, PLS3, DGLUCY, RBCK1, ZNF76, ATP13A1, RNASEH2C, TRAF1, CYP2B6, ZNF414,
UBB, MKS1, GPT, CHAT, NCAN, RABL2A, ZNF83, C19orf25, SPPL2B, NPRL3, NUMBL, GMPPA, SETD3, MRPL39, MRI1, HP1BP3, GPR137, PABPC1L, ATP5PO, UBAP1, FAM111A, TOR2A, NFATC1, PRPF3, LEPR,
SCX, SNAPC4, CHKB-CPT1B, ALOX5AP, CCDC61, FAM186A, LRRC10, MLLT6, SUPT7L, DUOX1, CRLF2, NOL12, PHYKPL, C21orf58, ZNF763, HRCT1, BSDC1, ARFGAP1, TTLL3, PRR12, PLAT, MYB, C1QTNF9, COG4, SLCO1B7,
UBAP1L, NPIPB6, HPCAL4, A1BG, CXXC1, UCN, COPS7B, TSPAN10, EFCAB12, FHAD1, PFN4, E4F1, ZNF517, GALNS, RAB40C, LMF2, NCR1, VAMP7, FAT4, CUL7, KCTD13, EFHC1, SYT2, LEAP2, ARHGAP33,
SH3GLB2, CDH2, VPS26A, TSLIG3C, CCDC22, MRNIP, ZNF511, SRSF6, ENKD1, RBM39, KBTBD8, SRRM2, NDOR1, ING5, GIGYF1, MEIOSIN, C19orf81, MTHFD2L, PDIA2, SMAD2, RALGDS, JMJD7-PLA2G4B, SMG9, RNF215, IFT140,
TNFRSF14, HACD2, DLEC1, MYL9, CFAP119, ZNF580, HEXD, OGFOD3, TEX22, ITFG2, DRG2, SULT1A3, NPIPB4, MAEA, TMCO6, ANKRD13B, GRAMD4, DHX34, FHIP2B, CDK5RAP3, UNK, HDAC10, MTHFSD, PTPN11, SRRM5,
TSNAXIP1, LMNTD2, DRC3, TELO2, IRF3, ZNF692, DEFB128, TRMT2A, DALRD3, METTL25B, AUP1, NPIPA3, RHPN1, CCDC88B, NR2F2, KDM4C, CA5A, PIDD1, SLC75A1, RAB4B, FES, RECQL5, DMRTA2, RBM6, INTS3,
COX6A2, DBNL, LYPD6, AKT2, TEN1-CDK3, PEX6, CHD7, MPL, C8G, HELZ, NUP188, RCCD1, RIN2, QRICH2, GOLGA8A, NOL4, BRAT1, FLNB, DRC12, CATSPERG, L3MBTL1, TMEM143, C5AR1, U2AF1L4, ENGASE,
YJEFN3, DEFB4B, TFAP2E, SEPTIN4, COQ4, MIGA2, ADAMTS17, MEIS3, KAT2A, ATAT1, TYW3, ACVRL1, CLDN15, RHOT2, UQCC1, UBQLNL, PAPLN, ITGB4, FBXL8, NAT9, DMTN, CPXM2, WDR59, CENPT, CCDC88A,
TBC1D17, WDR97, GGT7, KLC4, CASQ1, LIME1, CRIP3, ARMC5, NELFCD, ALMS1, RRP36, TRADD, CCDC78, SLC6A9, SGIP1, DPH7, MYBPC3, LPGAT1, EPOR, APBB3, NFATC4, ACIN1, HPN, MYL5, GLI4,
TCIRG1, DUT, B9D1, SCRT1, RFNG, CAPN10, USE1, NPIPB3, ANKRD24, SFTPB, FUT2, PPP1R37, CLK3, CDIN1, HEXIM2, SF1, MAGEC3, KPTN, ATG4B, LRRC27, ARHGAP45, CCDC9B, PPOX, MAGEA4, CDK20,
CPT1B, ADAMTS13, PROC, MAP2K7, CIROZ, CRAMP1, INPP5E, RAB30, WDR6, PLXNA3, SFRP1, SPIN2A, ANKRD13D, BRF1, ATF6B, SYT17, PRAP1, NPDC1, CPSF1, DEFB4A, CEP43, SHROOM1, RUNX1, ARSA, TMOD3,
FBRS, STAT6, PIK3CG, USP49, SLC46A3, NREP, PNPLA3, GRIPAP1, ZNF558, ZNF688, STAG3, FGF17, EEF1G, CCDC57, MDGA1, FAM86C1P, DRC4, POLR2H, DNASE1, ABCC10, MCRIP2, VARS2, SPHK2, TRIM6-TRIM34, ANAPC2,
ZNF69, PADI1, C20orf204, C1orf87, FAAH, RFX1, KCNA4, C1QBP, ZNF335, BORCS8, POFUT2, WDR13, STK25, VPS9D1, ZNF135, TECPR1, NME8, CROCC, MATCAP1, CRIPAK, SMPD4, CES4A, ALKBH6, RGS11, RECQL4,
ADCK5, CFP, HDAC6, CABIN1, FANCC, PPP6C, IDUA, POMT2, AP1G2, SLC23A3, TNXB, PDCD11, TMEM42, NIBAN3, SLC19A1, VBP1, SLC35E2B, EP400P1, CARD17P, SYNGR1, ABCB8, AHSA2P, CDK10, HEMK2, NR2F1,
LACTB2, PAM16, MYO7B, EOLA2, OTOG, RICTOR, SARS2, CSAD, ARFGEF2, DYNLT2, VILL, ALDOA, SKIC2, PAGR1, TBCK, FCSK, ADAMTSL2, MAU2, CTCFL, LHX4, DENND6B, ARRDC1, SLC49A3, KCNQ2, CAPS,
FAM227A, UBR4, HSF4, SMOC1, TSPYL2, ENO3, MRC2, INTS11, NPIPA1, MRPS15, RBM23, AGAP6, ULK3, LRRC45, ATP6V1B1, ZNF841, LRRC37A3, ECHDC2, WDR24, NAT16, NCDN, P4HTM, BAIAP3, ZNF653, GPS2,
FBLIM1, CCDC88C, TAFAZZIN, C1orf116, DCAKD, JRK, PHKA2, AJM1, LENG8, LEMD2, PARP6, TARBP2, ZBTB48, ENTPD6, ANKS3, ARHGDIG, MROH1, SLC7A6, SPRN, GOLGA8H, CAV1, EPCIP, CERKL, CHKB, SLC26A6,
ZNF814, CAPN3, NAGPA, PAXX, PHPT1, RABL2B, BRD2, LCN12, ANKS6, TEPSIN, WDR90, TTC21A, MAPK8IP3, AGBL2, ACAP3, RIMS2, FAM156A, DRICH1, THOP1, MRPL38, ATXN7L2, ZNF444, WASHC1, CHIC2, SCNN1D,
PPT2-EGFL8, ZNF316, APOA1, OR10A6, MUSTN1, PLA2G6, FUZ, BRICD5, MIB2, CCDC120, ANP32A, PCED1A, SRCIN1, MOGS, PROCA1, LPIN3, BLNK, GOLGA4, RNASE10, ZNF165, FAM90A1, TSPOAP1, TAF1, FASTK, BAIAP2L2,
MAMDC4, AIRIM, STX16, UBQLN2, DZANK1, ERBB3, SRSF11, CHTOP, HGS, CCNL2, BCL2L12, HS6ST2, RUSF1, PACSIN2, TRAPPC5, FBN2, ZNF148, SLC39A5, SPACA6, DOC2A, MST1, RBM19, SYNCRIP, ZBTB7A, PIGQ,
PYROXD2, ABTB1, TPCN1, CUL2, NPHP4, LTO1, FIZ1, DNA2, ELMOD3, MMP14, ANO8, LDLRAP1, CTC1, TRIM6, NSUN6, DCST2, HEMK1, SLC25A14, FBXL19, PARP10, USF2, TSC2, CGB7, MXD3, PHKG2,
RAB24, TYK2, GRIK4, SLC17A3, ASIC3, MAP1LC3B, SERINC2, DFFB, LENEP, IRF4, CLK2, TBCD, PCBP4, PPP1R16A, WBP1, FRS3, CNTROB, ARID5B, HAS3, KIAA2013, CELF2, INTS1, SLITRK4, CCS, TAB1,
CFAP44, D2HGDH, NXF1, TNK2, NFE2L1, STARD3, KLHDC4, CCDC154, RBM14-RBM4, ASPSCR1, TJAP1, INO80E, ZNF205, ASB2, CARS2, MEF2B, NAV1, CDKN2A, ZMIZ2, KCTD16, SHC1, HSD17B1, GABPB2, MRPS25, SLC16A8,
IRF9, HAUS2, MEN1, RGL3, PPP1R9B, CHMP2B, KLHL17, DPH1, ZNF133, C1QTNF6, SPRED3, NISCH, ZSWIM7, ABHD16A, KSR2, CATSPERH, GTPBP6, HAGHL, C1orf35, OGG1, SALL1, CRELD1, KCTD1, ATG16L2, C19orf44,
RAPGEF3, TRIM52, DNAH7, MYO15B, TCF7L2, SYNE4, CDK5R2, DNAH1, LZTR1, PPP6R2, DEF8, RAB1A, ZNF341, DMTF1, CUL9, CACNA1E, DNMT3A, CREB5, RBM4B, BTG4, SVIL, PKD1, KHDC4, RING1, IMPA2,
TPST2, ATP2C2, FAM228B, TMEM234, ACBD4, MBD1, CARD16, SMPD3, HOATZ, ACSF3, DCD, METTL26, KBTBD12, NEUROD1, PACS2, PROM2, PCGF3, LRRC75B, CHLSN, TEKTIP1, POLD1, FEM1A, PGGHG, TTC31, AXL,
IFT20, ZNF783, METTL5, SWI5, SDR39U1, ID2, TJP2, CYTH2, MSH4, USP21, WDR83, ACAD10, MKNK1, PSMG4, BGLAP, CEP170, LY6G6F, IDH2, FBF1, ZNF497, ZFYVE19, PDE9A, PNPLA6, IZUMO4, TRIM13,
DDX56, CCDC30, SPATA33, MBD3, SEZ6L2, PRCD, SLC7A9, RBM10, LCN9, SLC7A8, NBEAL2, XRCC3, UBXN11, MAP3K10, FAAP20, MAPK8IP1, ENDOV, C2orf68, CCDC15, HINFP, L1CAM, METAP1D, TRIM65, ZNF667, IRS1,
SGSM3, GDPD3, RSRP1, CEP164, STAC2, METTL3, ARL6IP4, FHIP1B, SCRIB, RBM14, ZFTRAF1, PIK3R3, RBM5, BACC1, DRC11, CASP1, PPP2R3B, PNKP, RCAN3, SFI1, SYCE1, LUC7L, PPARGC1B, COG7, ADCK1,
DEDD2, ITSN1, PPP1R13B, NPRL2, STK11IP, NR2E1, TONSL, ZNF775, SHANK1, AP4B1, AIFM3, ADGRA3, HYPK, UPF1, CYP2D6, TMEM94, TEAD2, CHTF18, UCKL1, MTA1, C2orf92, CTU1, ABCB6, KLC1, JMJD4,
GATD1, SNRNP70, CRYGS, KRABD3, CRMP1, QTGAL, KATNIP, KCNIP2, VPS53, RCE1, OR10A5, TMEM260, POLL, USP39, ABCC5, GRM6, NPHS1, REX1BD, EIF4G1, RABEP2, LTBP3, RHOBTB2, CCDC74B, GRIN3B, GALT,
VMAC, C20orf96, DCUN1D4, MSS51, HAUS5, NCR3, DCAF5, WRAP73, SYNGAP1, TBX1, SETD4, CCDC85A, TMEM18, POGZ, KMT5C, KIFC2, NEIL1, NPIPB9, TMEM107, CAD, TDRD10, CPSF7, AGAP4, CNOT3, CCR7,
MPV17, TMEM229A, SH3GLB1, NPIPB5, PCSK4, PSPN, CDK11A, PTPRO, ZNF630, COMTD1, CTBP1, NOL3, ZNF202, C15orf40, IL18BP, GTF3C5, CCDC159, ZGLP1, USP40, DNER, DCHS1, ATL2, MTG1, NEK8, GPR25,
SEC31B, CHRD, CASP9, JOSD2, MUTYH, SP8, TOB1, TUBGCP6, EGLN2, COL1A1, FAM89B, NFKBID, TRIM41, GRAMD1C, ZDHHC8, ATP5MK, BMP8A, ROBO3, TYSND1, COMMD3, NAPSA, PTOV1, SPRY2, ENHO, ZNF862,
ZNF276, YJU2B, TMEM175, AP4M1, PDE1B, LRRC37A2, DLST, ICA1, ACTA1, RAD52, GABBR1, MMP23B, INPP5B, PPP1R3E, FAM193B, MUS81, ATAD3B, HSD11B1L, PPM1H, NEURL4, TCHP, NPEPL1, TCF4, MLLT10, KCNH5,
HOOK2, PELI3, PDYN, EME2, IFT172, MSANTD2, RCOR3, ASCC2, SLC27A5, DDX49, ATP6AP1L, FAM3A, PAN2, BCS1L, C9orf153, SLC9A3, SNCA, LRRC14, LLGL2, ADAMTSL4, KATNAL2, SYMPK, PTCD3, TRIM46, SCAMP4,
TRMU, SLC12A9, APBA3, CALML6, OFD1, MYO18A, CRACD, ARHGEF1, DUSP28, MED24, CCDC12, RNF207, MORN1, PTPN5, TMUB2, CD34, SYNE2, MTG2, GAK, DBF4B, XKR9, GEMIN8, QTRT1, SP3, SLC68A1,
FAAP100, NCOA5, TRIQK, POLR1B, USP32, CRIP1, SHC2, MAX, NSMCE2, GGA3, ADCY6, ANKK1, L3MBTL2, BBS5, PRMT7, ANAPC5, OMA1, SLC28A1, ATXN2L, CCDC24, RAB44, POMGNT1, C3orf62, PNPLA7, DMAP1,
DCAF6, EGFL8, CCDC33, AARS2, STK36, COL27A1, CRTC1, MYH7B, ZNF471, ZMYM3, NADSYN1, ZBTB8B, GHITM, TRANK1, WDR27, SH2B1, GLUD1, ZFYVE27

Transcription factor: MZF1 (myeloid zinc finger 1)
